HPO Gene-Disease Associations
Organism: Homo sapiens
Source: Harmonizome
Phenotype-causing gene mutations of human phenotypes from disease knowledgebases

## drusen
Drusen (singular, 'druse') are tiny yellow or white accumulations of extracellular material (lipofuscin) that build up in Bruch's membrane of the eye. (Human Phenotype Ontology, HP_0011510)
Genes: FBLN5, MFRP

## limited knee flexion/extension
A limited ability of the knee joint extension and flexion. (Human Phenotype Ontology, HP_0005085)
Genes: FLNA, GPC6

## perianal abscess
The presence of an abscess located around the anus. (Human Phenotype Ontology, HP_0009789)
Genes: IL10RA, MNX1

## metopic synostosis
Premature fusion of the metopic suture. (Human Phenotype Ontology, HP_0011330)
Genes: GLI3

## periodic hyperkalemic paralysis
Genes: CACNA1S, SCN4A

## bifid ribs
A bifid rib refers to cleavage of the sternal end of a rib, usually unilateral. Bifid ribs are usually asymptomatic, and are often discovered incidentally by chest x-ray. (Human Phenotype Ontology, HP_0000892)
Genes: PTCH1, PTCH2, SUFU, TMCO1

## telangiectasia of the oral mucosa
Telangiectasia (that is, the presence of small dilated superficial blood vessels) of the oral mucosa. (Human Phenotype Ontology, HP_0007428)
Genes: NAGA

## punctate opacification of the cornea
Punctate opacification (reduced transparency) of the corneal stroma. (Human Phenotype Ontology, HP_0007856)
Genes: CHST6, KRT12, KRT3, UBIAD1

## prominent protruding coccyx
Genes: TBX15

## porokeratosis
Xref MGI. (Human Disease Ontology, DOID_3805)
Genes: MVK, SART3

## dyslexia
Genes: STIM1

## adrenocortical cytomegaly
The presence of large polyhedral cells with eosinophilic granular cytoplasm and enlarged nuclei in the adrenal cortex. (Human Phenotype Ontology, HP_0008186)
Genes: CDKN1C, H19, KCNQ1OT1, NSD1

## paralytic ileus
Genes: MTRFR, FAH, HMBS

## advanced ossification of carpal bones
Ossification of carpal bones at an abnormally early age. (Human Phenotype Ontology, HP_0004233)
Genes: B3GALT6, CANT1, PTH1R, SLC35D1, XYLT1

## deformed radius
Genes: TBX3

## alopecia universalis
Genes: HR, TRPV3, VDR

## vitelliform maculopathy
Genes: BEST1, PRPH2

## scapulohumeral synostosis
Bony fusion between the humerus and scapula, leading to an impairment in mobility of the affected shoulder joint. (Human Phenotype Ontology, HP_0006595)
Genes: GSC

## shoulder flexion contracture
Chronic reduction in active and passive mobility of the shoulder joint due to structural changes in muscle, tendons, ligaments, or skin that prevents normal movement. (Human Phenotype Ontology, HP_0003044)
Genes: HSPG2, MYH3, RNU4ATAC, TNNT1

## rieger anomaly
A congenital malformation of the anterior segment characterized by iridicorneal malformation, glaucoma, iris stroma hypoplasia, posterior embryotoxon, and corneal opacities. (Human Phenotype Ontology, HP_0000558)
Genes: PIK3R1, PITX2

## abnormality of the stapes
An abnormality of the stapes, a stirrup-shaped ossicle in the middle ear. (Human Phenotype Ontology, HP_0008628)
Genes: COL1A1, COL1A2, NOG, POU3F4

## impaired convergence
Reduced ability to turn the eyes inward in order to focus on a nearby object. (Human Phenotype Ontology, HP_0000619)
Genes: SALL4

## endometriosis
The growth of functional endometrial tissue in anatomic sites outside the uterine body. It most often occurs in the pelvic organs. (Experimental Factor Ontology, EFO_0001065)
Genes: THOC6

## markedly reduced t cell function
Genes: PNP

## deformed forearm bones
Genes: TBX3

## mood changes
Genes: GNAS, PDE11A, PRKAR1A, VPS13A

## stippled calcification in carpal bones
Point-shaped (punctate) calcifications affecting the carpal bones. (Human Phenotype Ontology, HP_0004241)
Genes: EBP

## widely patent coronal suture
The presence of a coronal suture (the cranial suture that separates the frontal and parietal bones) that is not ossified but rather wide open at an age when it is normally closed. (Human Phenotype Ontology, HP_0005442)
Genes: COL11A1

## eeg with burst suppression
The burst suppression pattern in electroencephalography refers to a characteristic periodic pattern of low voltage (<10 microvolts) suppressed background and a relatively shorter pattern of higher amplitude slow, sharp, and spiking complexes. (Human Phenotype Ontology, HP_0010851)
Genes: STXBP1

## infantile encephalopathy
Encephalopathy with onset in the infantile period. (Human Phenotype Ontology, HP_0007105)
Genes: D2HGDH, GCDH, STXBP1, TSEN54

